# AZ-GHS-22

Organism: Homo sapiens
Source: Probes & Drugs

Targets (7):
- HDAC3 (histone deacetylase 3): cellular pActivity 8.47
- GHSR (growth hormone secretagogue receptor): biochemical pActivity 8.17; cellular pActivity 9.11
- HDAC5 (histone deacetylase 5): cellular pActivity 8.47
- HDAC4 (histone deacetylase 4): cellular pActivity 8.47
- HDAC2 (histone deacetylase 2): cellular pActivity 8.47
- HDAC1 (histone deacetylase 1): cellular pActivity 8.47
- HDAC7 (histone deacetylase 7): cellular pActivity 8.47
